Organism: Arabidopsis thaliana
Source: Gene Ontology annotations
Aspect: biological process
Evidence codes: IBA biological aspect of ancestor

Genes annotated directly (3):
- AT5G35910 (Polynucleotidyl transferase, ribonuclease H fold protein with HRDC domain-containing protein): involved in, IBA
- AT1G54440 (Polynucleotidyl transferase, ribonuclease H fold protein with HRDC domain-containing protein): involved in, IBA
- AT2G32415 (Polynucleotidyl transferase, ribonuclease H fold protein with HRDC domain-containing protein): involved in, IBA

GO term: histone mRNA catabolic process
The chemical reactions and pathways resulting in the breakdown of histone messenger RNA (mRNA).
Identifier: GO:0071044
Parent terms: is a nuclear-transcribed mRNA catabolic process; is a histone mRNA metabolic process
